STRIP1 (Homo sapiens): relations recorded in curated interaction databases

STRIP1 interacts with ATG16L1 (BioGRID) [PMID 37689310]; BASP1 (BioGRID) [PMID 35831314]; CAMK2G (IntAct/BioGRID) [PMID 32707033]; CCNG1 (BioGRID) [PMID 33961781]; COLGALT1 (BioGRID) [PMID 22939629]; CSNK2A2 (BioGRID) [PMID 35271311]; CTTN (BioGRID) [PMID 35271311]; CTTNBP2 (IntAct/BioGRID) [PMID 18782753, 33961781]; CTTNBP2NL (IntAct/BioGRID) [PMID 18782753, 24255178, 33961781]; DCAF11 (BioGRID) [PMID 37689310]; DDB1 (BioGRID) [PMID 22939629]; DDX1 (BioGRID) [PMID 22939629]; DYNLL1 (IntAct/BioGRID) [PMID 20360068, 33961781, 35271311]; DYNLL2 (BioGRID) [PMID 33961781, 35271311]; EEF1B2 (BioGRID) [PMID 22939629]; EEF1G (BioGRID) [PMID 22939629]; ENDOD1 (BioGRID) [PMID 33961781]; ENO1 (BioGRID) [PMID 22658674]; ESR1 (IntAct/BioGRID) [PMID 31527615]; ESR2 (BioGRID) [PMID 29509190]; FAM168A (BioGRID) [PMID 33961781]; FGFR1OP2 (IntAct/BioGRID) [PMID 18782753, 26496610, 33961781]; FILIP1 (BioGRID) [PMID 33961781]; GOLGA2 (IntAct/BioGRID) [PMID 29568061, 34079125]; GOLGA8G (BioGRID) [PMID 33961781].
STRIP1 interacts with ISCA2 (BioGRID) [PMID 33961781]; JMJD4 (BioGRID) [PMID 33961781]; KATNAL2 (BioGRID) [PMID 22939629]; KHSRP (BioGRID) [PMID 22939629]; LRRCC1 (IntAct/BioGRID) [PMID 28514442, 33961781]; MAP4K4 (BioGRID) [PMID 32640226, 35271311]; MAPT (BioGRID) [PMID 36634849]; MCC (BioGRID) [PMID 17353931]; MEX3B (BioGRID) [PMID 29395067]; MINK1 (IntAct/BioGRID) [PMID 32640226, 32707033, 33961781]; MOB4 (IntAct/BioGRID) [PMID 18782753, 19156129, 33633399, 33961781, 37536630]; MOV10 (BioGRID) [PMID 22658674]; NAA15 (BioGRID) [PMID 33961781]; NHLRC2 (BioGRID) [PMID 31594818]; NHSL2 (IntAct/BioGRID) [PMID 28514442]; NTRK1 (BioGRID) [PMID 25921289]; NUP214 (BioGRID) [PMID 22939629]; NXF1 (BioGRID) [PMID 22658674]; PCOLCE2 (BioGRID) [PMID 33961781]; PDCD10 (IntAct/BioGRID) [PMID 18782753, 28514442, 33961781]; PIP (BioGRID) [PMID 33961781]; PLEKHA4 (BioGRID) [PMID 31091453]; PLP1 (IntAct/BioGRID) [PMID 28514442]; POP1 (BioGRID) [PMID 22939629]; PPP2CA (IntAct/DIP/BioGRID) [PMID 18782753, 19156129, 25531779, 26496610, 28330616, 33633399 and 2 more].
STRIP1 interacts with PPP2CB (IntAct/DIP/BioGRID) [PMID 18782753, 19156129, 25531779, 26186194, 26496610, 28514442 and 2 more]; PPP2R1A (IntAct/BioGRID) [PMID 18782753, 19156129, 26496610, 28330616, 33633399, 33961781]; PPP2R1B (IntAct) [PMID 18782753]; PRDM14 (IntAct/BioGRID) [PMID 28514442, 33961781]; PSMC5 (IntAct/BioGRID) [PMID 28514442, 33961781]; RAB29 (IntAct/BioGRID) [PMID 28514442]; RABEP2 (BioGRID) [PMID 33961781]; RASSF3 (IntAct/BioGRID) [PMID 24366813]; RBM4 (BioGRID) [PMID 22939629]; RGS2 (IntAct/BioGRID) [PMID 28514442, 33961781]; RMDN3 (BioGRID) [PMID 32877691]; RNF4 (BioGRID) [PMID 29180619]; RPS23 (BioGRID) [PMID 35831314]; SAR1A (BioGRID) [PMID 35844135]; SHMT2 (BioGRID) [PMID 22658674]; SIKE1 (IntAct/BioGRID) [PMID 18782753, 26496610, 33961781]; SLMAP (IntAct/BioGRID) [PMID 18782753, 24255178, 24366813, 26344197, 33961781]; SMARCC1 (BioGRID) [PMID 35831314]; SNAI3 (BioGRID) [PMID 26186194]; SNCA (BioGRID) [PMID 36634849]; SPINK2 (IntAct/BioGRID) [PMID 28514442, 33961781]; SPTAN1 (BioGRID) [PMID 22939629]; STK24 (IntAct/DIP/BioGRID) [PMID 17353931, 18782753, 25531779, 32707033, 35271311]; STK25 (IntAct/BioGRID) [PMID 18782753, 26186194, 28514442, 32707033, 33961781, 35271311]; STK26 (IntAct/BioGRID) [PMID 18782753, 32707033, 35271311].
STRIP1 interacts with STK3 (IntAct/BioGRID) [PMID 24255178, 32707033]; STK4 (IntAct/BioGRID) [PMID 24255178]; STRIP2 (IntAct/BioGRID) [PMID 18782753, 33961781]; STRN (IntAct/BioGRID) [PMID 18782753, 24255178, 24366813, 26496610, 33961781]; STRN3 (IntAct/BioGRID) [PMID 18782753, 24255178, 24366813, 26496610, 33633399, 33961781 and 1 more]; STRN4 (IntAct/BioGRID) [PMID 18782753, 22939629, 33961781]; TLE2 (BioGRID) [PMID 37689310]; TNFRSF1A (IntAct/BioGRID) [PMID 28514442, 33961781]; TNIK (IntAct/BioGRID) [PMID 32640226, 32707033]; TRAF3IP3 (IntAct/BioGRID) [PMID 18782753, 28514442, 33961781]; TRIM67 (BioGRID) [PMID 36215168]; TRPT1 (IntAct/BioGRID) [PMID 28514442, 33961781]; TULP3 (BioGRID) [PMID 33187986]; USP15 (BioGRID) [PMID 29299163]; VIRMA (BioGRID) [PMID 29507755]; YPEL1 (IntAct/BioGRID) [PMID 28514442]; ZNF223 (IntAct/BioGRID) [PMID 28514442]; ZNF331 (IntAct/BioGRID) [PMID 28514442]; ZNF550 (IntAct/BioGRID) [PMID 28514442, 33961781]; ZNF664 (BioGRID) [PMID 33961781]; ZRANB1 (IntAct/BioGRID) [PMID 19615732, 23277359, 33853758, 35944360].